# SH3GLB2

Organism: Homo sapiens
Source: Harmonizome dataset Pathway Commons Protein-Protein Interactions
Set type: interacting protein
Association: protein-protein associations from low-throughput or high-throughput protein-protein interaction data
Measurement: association by data aggregation

SH3-domain GRB2-like endophilin B2.  (NCBI Entrez Gene Database, 56904)

Genes (563):
ERBB3, HAUS3, PACSIN2, SNX12, ANKRD28, SH3BP1, USP9X, ARCN1, SNX7, SCAMP1, AP3D1, URGCP, STRIP1, RPS6KA5, COG4, KNTC1, ADRM1, SEC61A1, WDR82, COPZ1, PICALM, GTPBP1, VPS25, GNAQ, SNX1,
SACM1L, GOLGA7, ROCK1, ATP6V1H, ABI1, ARF6, FERMT1, TBC1D17, CPLX1, MAP2K3, RAB2A, SEC61G, CLN5, PSEN1, BAIAP2, ANXA6, CHMP6, MVP, RALB, RUFY1, SCAMP3, TBC1D4, RB1, VPS18, ATP6V1B2,
VPS52, PCYOX1, PFDN6, HLA-B, SQSTM1, RRAS2, AGK, TELO2, KLC1, SEH1L, OSBPL3, NCAPG, WASHC5, KHDRBS1, MAP2K4, ZNRD2, GDI2, RAB13, GBF1, HIP1, SAV1, DPCD, RASSF5, CASK, PSAP,
RHOG, TBC1D10B, SEPTIN8, FLII, EXOC6, TAGLN2, LAMTOR3, ATR, RAB5B, WDFY1, LYN, SYNJ2BP, MAPK14, IMMT, RASSF1, GADD45GIP1, THG1L, SHD, TSC1, PRKAR2A, NIBAN2, USO1, STAT1, CLASP2, SGK3,
TBC1D1, SNX17, ANKRD52, APPL2, ERGIC1, GSK3B, SEC22B, UVRAG, HAUS1, MAPK8, EPB41L2, ANXA9, ARHGAP18, KLC4, SEPTIN9, TLN1, TBC1D9B, CISD2, TRAPPC5, LIN7C, STX7, ATG3, VAPA, GADD45G, CDC42BPG,
CDIPT, GOLT1B, BLOC1S1, SH3GLB1, BLMH, AP2A1, PLK1, PCTP, PGK1, KLC2, CDC42, GM2A, SMAD2, PTPN1, EXOC5, CACYBP, VRK1, TAOK3, TTI1, ANAPC7, MAP2K2, HNRNPK, USP10, TAP2, EFTUD2,
ATG14, PPP6R2, NAPA, OSBPL11, STX3, SRP72, STRN3, NCSTN, CCDC158, VPS51, WIPI1, WLS, SNAP23, PRKAG1, PFDN2, AP3B1, SLC27A4, DYNLRB1, TECPR1, AIP, RIN1, STX17, TRIM28, GYS1, RAB5A,
PDS5B, TM9SF1, PPT1, ECSIT, SNX13, CALU, TGFBRAP1, COG5, TAOK1, RASSF2, CLPB, PTK2, DYNC1I2, SEPTIN10, NRAS, PPP2R1B, EXOC2, USP7, PIK3C3, AP2A2, COPB1, SMC3, ATG16L1, VPS26A, GAPVD1,
CDC23, PTPN6, RAP2B, BLOC1S4, NF2, STX18, VTA1, MYH9, DOP1B, TBC1D15, GIT2, SNX9, EXOC8, STEAP3, VPS37B, ARL6IP1, RASSF3, SNTB2, MAPK3, CKAP5, TRAPPC4, TNFAIP8, MOB4, PFDN5, PRKAA1,
MAD2L1, VPS28, STK4, STX4, SNX5, TAP1, WASHC4, TXLNA, TRAPPC3, HOOK2, PPP6R1, REPS1, DTNBP1, SFT2D2, RANGAP1, PPM1B, IRF9, UNC93B1, ANKRD44, TMEM109, RHOA, SREK1, ARL15, RAP1A, ARHGEF10L,
LZTFL1, CTSA, CDC42BPB, MVB12A, DCTN2, NSF, LAMP1, ARFRP1, RAB9A, ANKFY1, VAPB, RAB18, EPB41L5, RAB25, TTC1, ARHGEF1, CHEK1, EXOC1, ATP6V1E1, KDM1A, BECN1, STRN4, FGFR1OP2, ACSF2, TTC19,
HGS, GNA11, VPS36, RHOT1, GOLPH3, MTOR, MAP1S, NKIRAS2, VPS11, STRN, RAP1GDS1, RHEB, ACAP2, MAPK13, WDR36, ARFGEF1, AP3M1, MYL12B, FLNC, MYL6, VPS33A, TMED1, PHLDA2, RUBCN, PGAM2,
ATG12, ATG5, RAB1A, SIGMAR1, SNX15, ARHGAP1, DYNLL1, EXOC4, SNX27, LRBA, NRBF2, PLEKHF2, RAB20, FKBP4, NEK6, UBC, FIG4, VPS16, HSD17B12, KRI1, AP3S1, WASH2P, LRRC59, DYNC1LI1, GOLIM4,
CDK1, PLA2G4A, SEPTIN2, LAMP2, COG3, NEK9, ITPK1, SH2D3A, OSBP, SEPTIN11, PITPNM1, TBCD, VPS39, DNM1L, BCAP31, CUL2, DOCK1, STAT3, ATP6V1D, RAC1, ERLIN2, RALA, SCAMP2, LEMD3, GOLPH3L,
SLMAP, CALR, SCARB2, HOOK1, YKT6, GBA1, SPC25, IST1, CAB39, SCAMP4, ARHGAP17, SNX14, VPS29, VASP, PHLDA3, GOPC, VAMP3, RAB43, RANBP1, SNAPIN, BNIP1, SLC30A9, HTT, TNK1, SEPTIN7,
PLEK2, COPE, MYH10, CALM1, MOB1B, RSU1, SEC31A, YIF1A, BLOC1S2, MYOF, CUX1, SMAD4, PLEKHA1, CSNK2A2, STK38, DOCK5, PIK3R1, RAB21, NAPG, USE1, XPOT, AFG3L2, NEDD1, CDK5, ARL2,
EXPH5, SMC4, RPS6KA1, PMF1, PGAM5, STOML2, SMC1A, MAPKAPK2, NUDC, SNF8, RUBCNL, MOSPD2, ARHGEF26, AARSD1, EHD1, GTF2E1, AP1S1, STX5, SDF4, CIB1, STARD7, SH3GL2, CHP1, ZFPL1, DUSP3,
FGD3, PPP1CA, STK3, EPHB2, BIN1, TSG101, RMND1, ERBIN, ZNF207, MAPK1, PPP6C, HAX1, CLTA, OSBPL8, SNX6, OXSR1, SKP1, EIF5B, DIAPH1, CLCN7, PRKAB1, PDCD4, RABL2A, SCFD2, EXOC7,
SNX8, PTPN9, TCOF1, STXBP3, TOE1, LSG1, ILK, PTP4A1, GPRC5A, SYK, PA2G4, NEU1, RAB35, TUBGCP2, STAT6, RHOT2, CRTAP, HIP1R, ARHGAP8, PIK3R4, ATP6V0C, STAT5B, FGD4, ARL8B, GALC,
SNX2, FAM120A, LANCL1, GRTP1, RRAS, KIF11, ABR, ERGIC2, PTK2B, MYO6, SNX4, VPS33B, NAGLU, EGFR, SNX3, PRKDC, TJP2, ATP6V1C2, VPS45, RIC8A, RAB3GAP2, MCM2, XPO4, GOSR2, STK39,
FNBP1L, WDFY3, XPO7, JAK1, SH3KBP1, AP2M1, ZWILCH, SNAP29, PPP2R2A, GOSR1, NF1, ZW10, DYNC1LI2, CDC42SE2, RAB1B, RPUSD2, PLIN3, ARAF, RPS6KA3, UBA5, CSNK1D, RAB7A, RUVBL2, ARHGEF2, RPS6KA4,
PDZD8, ARFGEF2, EXOC3, PDS5A, STAM, EHD4, AGL, SH3GL1, STXBP2, RPL36AL, STAT5A, RBX1, PITPNA, RHOF, KIF5B, NAAA, SCYL1, MON2, MAGEA1, RAB8A, RINT1, STX12, VAC14, AP2B1, SEC61B,
DDX27, SELENBP1, ATP6V1A, ARAP3, COPB2, ELMO3, DNAAF10, SEL1L, VPS35, CDK11A, ARL5A, DGKQ, PICK1

Link: http://www.ncbi.nlm.nih.gov/gene/56904
